Organism: Rattus norvegicus
Source: Rat Genome Database disease ontology annotations
Evidence codes: ISO sequence orthology

Genes annotated directly (5):
- Sos1 (SOS Ras/Rac guanine nucleotide exchange factor 1): ISO PMID:11868160
- Dync2i1 (dynein 2 intermediate chain 1): ISO from ClinVar PMID:25741868
- Zfp862 (zinc finger protein 862): ISO from ClinVar PMID:25741868
- Abcc9 (ATP binding cassette subfamily C member 9): ISO from ClinVar PMID:22608503
- Antxr2 (ANTXR cell adhesion molecule 2): ISO from ClinVar

Further genes annotated to more specific terms (6):
- Abca5 (ATP binding cassette subfamily A member 5)
- Atp6v1b2 (ATPase H+ transporting V1 subunit B2)
- Galnt13 (polypeptide N-acetylgalactosaminyltransferase 13)
- Kcnh1 (potassium voltage-gated channel subfamily H member 1)
- Kcnn3 (potassium calcium-activated channel subfamily N member 3)
- Rest (RE1-silencing transcription factor)

Disease: gingival fibromatosis
A gingival overgrowth characterized by benign, slowly progressive, nonhemorrhagic, fibrous enlargement of the oral masticatory mucosa.
Identifier: DOID:0060466
Synonyms: fibromatosis gingivae; gingival fibromatoses; hereditary gingival fibromatosis; hereditary gingival hyperplasia
Parent terms: is a gingival overgrowth; is a Mouth Abnormalities
Child terms with annotated genes: gingival fibromatosis 1 (2); gingival fibromatosis 6 (1); gingival fibromatosis 5 (1); Zimmerman Laband Syndrome (4); Generalized Hypertrichosis Terminalis, with or without Gingival Hyperplasia (1)
